Organism: Sus scrofa
Source: Gene Ontology annotations
Aspect: molecular function
Evidence codes: IBA biological aspect of ancestor; IEA electronic annotation; NAS non-traceable author statement; RCA reviewed computational analysis

Genes annotated directly (12):
- VTN (vitronectin): enables, RCA (occurs in heart left ventricle) PMID:22261194
- LAMA1 (laminin subunit alpha 1): enables, IBA; IEA
- SPON1 (spondin 1): enables, RCA (occurs in heart left ventricle) PMID:22261194
- TNC (tenascin C): enables, RCA (occurs in heart left ventricle) PMID:22261194
- THBS1 (thrombospondin 1): enables, IBA; RCA (occurs in heart left ventricle) PMID:22261194
- FN1 (fibronectin 1): enables, RCA (occurs in heart left ventricle) PMID:22261194
- DPT (dermatopontin): enables, IBA; IEA; RCA (occurs in heart left ventricle) PMID:22261194
- LAMA4 (laminin subunit alpha 4): enables, RCA (occurs in heart left ventricle) PMID:22261194
- TGFBI (transforming growth factor beta induced): enables, RCA (occurs in heart left ventricle) PMID:22261194
- FRAS1: enables, RCA (occurs in heart left ventricle) PMID:22261194
- TECTA (tectorin alpha): enables, IBA; IEA
- FBN1 (fibrillin 1): enables, IEA; IBA

Genes annotated directly: enables, IEA (21):
COL11A1 COL4A6 COL4A5 COL1A1 LAMC1 COL3A1 COL11A2 COL24A1 COL4A1 COL5A3 PXDN COL2A1 COL5A2 COL1A2 COL4A3 COL4A2 LAMB1 COL4A4 COL5A1 COL27A1 ELN

Genes annotated directly: enables, IBA (23):
A0A8D0Z2X8, A0A8W4FLY0, CD93, COMP, EFEMP2, FBN2, FBN3, FCGBP, LAMA2, LAMA5, LOC110259164, MEGF11, MUC2, MUC5AC, MUC6, OTOG, OTOGL, SSPO, TECTB, THBS3, THBS4, VWF, ZAN

Complexes and other annotated entities (1):
- Collagen type I trimer: enables, NAS PMID:29853175

Further genes annotated to more specific terms (33):
- AMBN (ameloblastin)
- AMELX (amelogenin X-linked)
- BGN (biglycan)
- CHADL (chondroadherin like)
- COL10A1 (collagen type X alpha 1 chain)
- COL15A1 (collagen type XV alpha 1 chain)
- COL16A1 (collagen type XVI alpha 1 chain)
- COL17A1 (collagen type XVII alpha 1 chain)
- COL18A1 (collagen type XVIII alpha 1 chain)
- COL19A1 (collagen type XIX alpha 1 chain)
- COL22A1 (collagen type XXII alpha 1 chain)
- COL23A1 (collagen type XXIII alpha 1 chain)
- COL28A1 (collagen type XXVIII alpha 1 chain)
- COL6A5 (collagen type VI alpha 5 chain)
- COL7A1 (collagen type VII alpha 1 chain)
- COL8A2 (collagen type VIII alpha 2 chain)
- COL9A1 (collagen type IX alpha 1 chain)
- COL9A2 (collagen type IX alpha 2 chain)
- COL9A3 (collagen type IX alpha 3 chain)
- DCN (decorin)
- EMID1 (EMI domain containing 1)
- EMILIN1 (elastin microfibril interfacer 1)
- EMILIN3 (elastin microfibril interfacer 3)
- ENAM (enamelin)
- FBLN2 (fibulin 2)
- HAPLN4 (hyaluronan and proteoglycan link protein 4)
- LAMB2 (laminin subunit beta 2)
- LUM (lumican)
- PRELP (proline and arginine rich end leucine rich repeat protein)
- SCARA3 (scavenger receptor class A member 3)
- ZP2 (zona pellucida glycoprotein 2)
- ZP3 (zona pellucida glycoprotein 3)
- ZP4 (zona pellucida glycoprotein 4)

GO term: extracellular matrix structural constituent
The action of a molecule that contributes to the structural integrity of the extracellular matrix.
Identifier: GO:0005201
Parent terms: is a structural molecule activity
Child terms with annotated genes: extracellular matrix structural constituent conferring tensile strength (30); extracellular matrix structural constituent conferring compression resistance (8); extracellular matrix constituent conferring elasticity (4); structural constituent of egg coat (3); structural constituent of synapse-associated extracellular matrix (2)
